ESR2
Homo sapiens, Harmonizome dataset JASPAR Predicted Transcription Factor Targets

estrogen receptor 2 (ER beta). This gene encodes a member of the family of estrogen receptors and superfamily of nuclear receptor transcription factors. The gene product contains an N-terminal DNA binding domain and C-terminal ligand binding domain and is localized to the nucleus, cytoplasm, and mitochondria. Upon binding to 17beta-estradiol or related ligands, the encoded protein forms homo- or hetero-dimers that interact with specific DNA sequences to activate transcription. Some isoforms dominantly inhibit the activity of other estrogen receptor family members. Several alternatively spliced transcript variants of this gene have been described, but the full-length nature of some of these variants has not been fully characterized. [provided by RefSeq, Jul 2008] (NCBI Entrez Gene Database, 2100)

Link: http://www.ncbi.nlm.nih.gov/gene/2100
Set type: transcription factor
Association: target gene-transcription factor associations predicted using known transcription factor binding site motifs
Measurement: association by computational motif search

Genes (80):
- LINC00685 (long independently transcribed non-coding RNA 685)
- GPR162 (G protein-coupled receptor 162)
- ZNF780B (zinc finger protein 780B)
- PRRC2A (proline rich coiled-coil 2A)
- MIR3648-1 (microRNA 3648-1)
- NBPF14 (NBPF member 14)
- ZSCAN31 (zinc finger and SCAN domain containing 31)
- VMA22 (vacuolar ATPase assembly factor VMA22)
- KRT35 (keratin 35)
- CRHBP (corticotropin releasing hormone binding protein)
- RNF39 (ring finger protein 39)
- PKN1 (protein kinase N1)
- HCG26 (HLA complex group 26)
- SLC25A26 (solute carrier family 25 member 26)
- HCP5 (HLA complex P5)
- ARHGAP23 (Rho GTPase activating protein 23)
- LOC401242
- INSR (insulin receptor)
- ZSCAN20 (zinc finger and SCAN domain containing 20)
- NPEPL1 (aminopeptidase like 1)
- TCF19 (transcription factor 19)
- KRT86 (keratin 86)
- SPSB3 (splA/ryanodine receptor domain and SOCS box containing 3)
- HLA-E (major histocompatibility complex, class I, E)
- VARS1 (valyl-tRNA synthetase 1)
- NEU1 (neuraminidase 1)
- EIF1AD (eukaryotic translation initiation factor 1A domain containing)
- UFSP1 (UFM1 specific peptidase 1)
- GNL1 (G protein nucleolar 1)
- SH3KBP1 (SH3 domain containing kinase binding protein 1)
- GPHRB (golgi pH regulator B)
- ATP6V1G2-DDX39B (ATP6V1G2-DDX39B readthrough (NMD candidate))
- TSPAN2 (tetraspanin 2)
- TRIM40 (tripartite motif containing 40)
- RFLNB (refilin B)
- DDR1 (discoidin domain receptor tyrosine kinase 1)
- LIMS1 (LIM zinc finger domain containing 1)
- RWDD3 (RWD domain containing 3)
- HJURP (Holliday junction recognition protein)
- TNXB (tenascin XB)
- HOXA10 (homeobox A10)
- GTPBP6 (GTP binding protein 6)
- WNT16 (Wnt family member 16)
- KRT10-AS1 (KRT10 antisense RNA 1)
- PTGES2 (prostaglandin E synthase 2)
- TMCO1 (transmembrane and coiled-coil domains 1)
- OVGP1 (oviductal glycoprotein 1)
- SSTR2 (somatostatin receptor 2)
- BRD2 (bromodomain containing 2)
- FLOT1 (flotillin 1)
- ZFP57 (ZFP57 zinc finger protein)
- IMP4 (IMP U3 small nucleolar ribonucleoprotein 4)
- MCRIP1 (MAPK regulated corepressor interacting protein 1)
- EDN2 (endothelin 2)
- MIR3687-1
- TRIM26 (tripartite motif containing 26)
- SNX22 (sorting nexin 22)
- EHMT2 (euchromatic histone lysine methyltransferase 2)
- BRAP (BRCA1 associated protein)
- TNF (tumor necrosis factor)
- MILR1 (mast cell immunoglobulin like receptor 1)
- CCL22 (C-C motif chemokine ligand 22)
- EIF5A (eukaryotic translation initiation factor 5A)
- REXO1L1P (REXO1 like 1, pseudogene)
- REXO1L2P (REXO1 like 2, pseudogene)
- WASHC2A (WASH complex subunit 2A)
- VDAC2 (voltage dependent anion channel 2)
- CENPT (centromere protein T)
- SLC25A18 (solute carrier family 25 member 18)
- ITSN2 (intersectin 2)
- MRPL28 (mitochondrial ribosomal protein L28)
- DDX39B (DExD-box helicase 39B)
- AKAP19 (A-kinase anchoring protein 19)
- CYP21A2 (cytochrome P450 family 21 subfamily A member 2)
- PRL (prolactin)
- SH3BP5L (SH3 binding domain protein 5 like)
- MECR (mitochondrial trans-2-enoyl-CoA reductase)
- FCGR1BP (Fc gamma receptor Ib, pseudogene)
- LSM2 (LSM2 homolog, U6 small nuclear RNA and mRNA degradation associated)
- PRH1 (proline rich protein HaeIII subfamily 1)
